HYPOTRICHOSIS 8
Homo sapiens, DisGeNET, all sources

UMLS: C3279470
Class: Disease or Syndrome

Score 0.3 or more (1):
LPAR6

Score 0.1 to 0.3 (2):
RB1, KRT25

Score below 0.1, mostly text-mined (10):
ADRA1A, ADRA2B, BRS3, EDNRA, GPR42, SSTR4, LPAR2, CXCR6, ACKR3, LIPH
